Structure: outer labial sensillum
Species: Caenorhabditis elegans
Database: WormBase anatomy annotations
Identifier: WBbt:0005501
Parent terms: is a labial sensillum
Child terms with annotated genes: outer labial quadrant sensillum (1279); outer labial lateral sensillum (890); outer labial neuron (3654)
Further genes annotated only to more specific terms: 4318

Genes expressed here (2):
- nid-1 (Nidogen): WBPaper00003979
- pros-1 (Homeobox protein prospero homolog 1): WBPaper00049489
